Autosomal dominant Charcot-Marie-Tooth disease type 2 due to DGAT2 mutation
Homo sapiens, Orphanet rare diseases and associated genes

A rare autosomal dominant hereditary axonal motor and sensory neuropathy characterized by childhood onset of slowly progressive distal muscle weakness and atrophy primarily affecting the lower limbs, associated with sensory impairment and ataxia presenting with an unsteady, broad-based gait and frequent falls. Additional signs include decreased deep tendon reflexes and hand tremor.

Identifier: ORPHA:487814
Parent terms: is a Autosomal dominant Charcot-Marie-Tooth disease type 2

Associated genes (1):
- DGAT2 (diacylglycerol O-acyltransferase 2): disease-causing germline mutation(s), PMID:26786738
